# paraganglioma

Organism: Xenopus laevis
Source: Alliance of Genome Resources disease annotations
Evidence codes: IEA electronic annotation

A pheochromocytoma that arises in extraadrenal sympathetic ganglia.

Associated genes (8):
- sdhb.L (succinate dehydrogenase complex subunit B, iron sulfur (Ip) L homeolog): implicated via orthology, IEA based on SDHB (Hsa)
- sdhd.S (succinate dehydrogenase complex subunit D, integral membrane protein S homeolog): implicated via orthology, IEA based on SDHD (Hsa)
- sdhc.S (succinate dehydrogenase complex subunit C S homeolog): implicated via orthology, IEA based on SDHC (Hsa)
- vegfa.S (vascular endothelial growth factor A S homeolog): marker via orthology, IEA based on VEGFA (Hsa)
- vegfa.L (vascular endothelial growth factor A L homeolog): marker via orthology, IEA based on VEGFA (Hsa)
- sdhb.S (succinate dehydrogenase complex subunit B, iron sulfur (Ip) S homeolog): implicated via orthology, IEA based on SDHB (Hsa)
- sdhc.L (succinate dehydrogenase complex subunit C L homeolog): implicated via orthology, IEA based on SDHC (Hsa)
- sdhd.L (succinate dehydrogenase complex subunit D, integral membrane protein L homeolog): implicated via orthology, IEA based on SDHD (Hsa)

Further genes annotated to more specific terms (8):
sdha.S sdhaf2.L sdhaf2.S slc25a11.S dlst.L slc25a11.L sdha.L dlst.S

Identifier: DOID:0050773
Synonyms: CBT1; chemodectoma; chemodectomas; Extra-Adrenal Paraganglioma; Extra-Adrenal Paragangliomas; extra-adrenal sympathetic paraganglioma
Parent terms: is a autosomal dominant disease; is a pheochromocytoma
Child terms with annotated genes: Carney-Stratakis syndrome (6); Hereditary Paraganglioma-Pheochromocytoma Syndromes (14)
